GO term: protein desumoylation
Species: Rattus norvegicus
Database: Gene Ontology annotations
Description: The process in which a SUMO protein (small ubiquitin-related modifier) is cleaved from its target protein.
Identifier: GO:0016926
Synonyms: desumoylation; protein desumolation
Parent terms: is a peptidyl-lysine modification; is a protein modification by small protein removal
Aspect: biological process
Evidence codes: IBA biological aspect of ancestor; IEA electronic annotation; ISO sequence orthology; ISS sequence or structural similarity

Genes annotated directly (8):
- Desi1 (desumoylating isopeptidase 1): involved in, ISO
- Hint1 (histidine triad nucleotide binding protein 1): involved in, ISS; ISO
- Senp1 (SUMO specific peptidase 1): acts upstream of or within, ISO | involved in, IEA; ISO
- Senp2 (SUMO specific peptidase 2): acts upstream of or within, ISO | involved in, ISS; IBA; ISO
- Senp3 (SUMO specific peptidase 3): involved in, ISO
- Senp6 (SUMO specific peptidase 6): involved in, IBA; IEA; ISO
- Senp7 (SUMO specific peptidase 7): involved in, ISS; IBA; ISO
- Uspl1 (ubiquitin specific peptidase like 1): involved in, ISO

Genes annotated directly: involved in, IBA (5):
LOC120102396 LOC120102398 Senp18 Senp5 Senp5l1
